# Molar tooth sign on MRI

Organism: Homo sapiens
Source: Enrichr library DisGeNET
Set type: genes associated with a disease
Resource: https://www.disgenet.org

Genes (25):
AHI1 ARL13B B9D1 C2CD3 CC2D2A CEP120 CEP290 CEP41 CPLANE1 INPP5E KIAA0586 KIAA0753 KIF7 MKS1 NPHP1 OFD1 PDE6D RPGRIP1L TCTN3 TMEM138 TMEM216 TMEM231 TMEM237 TMEM67 ZNF423
